Transcription factor: ZNF222 (zinc finger protein 222)
Species: Homo sapiens
Database: ChEA3 tissue library, hematopoietic
Content: genes co-expressed with the factor in samples of this tissue

Co-expressed genes (300):
FABP5P5, AURKC, MSTN, TEAD4, RP11-12M9.4, BRWD1P2, TRBV7-2, NPC1L1, SNHG28, KIAA1958, RP11-295P9.2, HMGB3P24, RP11-403F21.4, PMPCB, RPL5P24, GOT2P3, SLCO1B3, DPY19L2P4, QTRT2, SLC19A2, RP11-758I14.3, RPL12P20, MORN1, NBAS, TNKS2,
EIF2B2, KRT18P19, AP000350.10, RP11-498M14.1, RP11-79P5.10, AC012354.8, FABP7, GTF3AP2, RP11-671E7.1, RP5-1107A17.2, KLF4P1, RPS26P43, RPS6P21, KRT18P39, RP11-444E17.6, RP11-462B18.1, RPS6KB1, KRT18P33, RP11-857B24.3, CLDN3, TVP23BP2, NPM1P29, RPL31P15, F2, KRT18P58,
KRT18P63, RPEP4, AC013429.5, PLA2G4F, FBXO40, CCNL2P1, LRRC9, BPIFA3, RP11-1180F24.3, ANKRD26P3, C1GALT1P1, ARNT, HNRNPCL2, RP3-395C13.1, RP11-603K19.1, RGPD5, ERN2, GAD1, RP11-268I9.1, ONECUT1, AC079112.1, XTBD1P1, ZNF154, HNRNPH2, WDR75,
ANKRD62P1, NLRP1, NCOA1, OR4K1, TTC12, CDC14B, TM4SF20, LNP1, PDCL, CLEC1A, SLC25A32, CASC3, PYDC1, HNRNPA1P34, PAFAH1B2, RP11-644F5.10, RPL21P109, ZNF133, AC093166.4, PLCD1, TOR1AIP2, RP11-382A20.3, NAA15, TMEM161B, MPL,
LA16C-431H6.6, RPL29P23, KASH5, ACP6, SLC25A1P3, ADAMTS7P4, SEPTIN14P19, KB-1907C4.2, RP11-777F6.3, TMEM225, WDR93, AC115115.4, MCTP1, HNRNPA1P10, AP000351.1, RP11-793H13.10, ZNF778, RPS20P2, BMS1P19, SYNJ2BP, RP11-30P6.1, PRSS16, RP13-228J13.8, EXD2, ZBTB20,
C10orf95, STK33, STON2, TPRX1, CSTF2T, PPP1CB, USP45, HDAC6, SYCP1, AKTIP, GTF2E2, PHTF1, XXBAC-BCX105D18.9, HIF3A, MCOLN3, LAG3, FAM30C, PDE6B, RP11-739N20.3, LZTFL1, CTD-2320J21.1, AK4, SETP17, CTD-3035D6.1, PGAP2,
RP11-574K11.27, INTS6L, UIMC1, C8G, JAK3, SERBP1P3, FTH1P4, TEX12, FBLN7, MTND6P17, RP11-60E8.4, CES4A, RP11-708J19.3, PHACTR2, MT1B, SET, CNGB3, GCSHP3, HTR2A, ZNF334, LLNLF-187D8.1, AP002884.2, RGPD6, SUMO1, PPT2-EGFL8,
SPICE1, AP000445.1, ID2, ZNF507, ADGRG6, RPL23AP58, NKAIN2, PTBP2, TSTD1, MEIS1, DPY19L2P3, CTD-2651B20.4, LRRC75A, DIO1, RP11-54C4.2, AGBL3, LEPROTL1, OLFM3, RPL15, MKRN9P, TMEM68, BTF3P6, RP11-641C17.3, BRIX1P1, RPS19P3,
TUNAR, TLE1P1, CSNK1A1, DENND5B, CXCL17, ETV5, KIAA0319, TAS2R15P, CEP70, ZNF91, TM4SF1, RP11-428G5.7, ABTB3, IL6ST, KCNK3, SLC25A30, RP11-481K16.2, RBPJL, TMPRSS11GP, TSC22D2, MLLT3, CSMD3, FSHR, CTC-421K24.1, RSPH9,
TMPRSS13, RP11-613H2.1, CNIH1, WRN, ZSCAN22, PIGR, UFC1, GAL3ST1, RP11-114F3.2, ARHGDIG, OR6M3P, RP11-817O13.1, TMEM65, ESYT3, PRKG2, KCNJ5-AS1, CRB3, PAQR7, PAK3, TMEM216, CDH12P4, AC005176.2, FAM120C, CTB-2L9.1, TMEM191C,
RPL17P17, RPL12P37, TMEM220, JMJD6, RP11-157L3.6, LRRC8B, AC012454.4, SLC47A1, ZNF267, RP11-511H9.3, SRSF6, FYTTD1, DNAJC18, RBM8A, RP11-950K24.2, RPS3, HNRNPA1P30, LLPH, CLPS, ANKRD28, ZNF433, RP11-413E1.2, GLDC, AL590235.1, GMFBP1,
TCF23, DCAF4, SLC51A, PRB3, RHOF, NDUFS5P1, RP11-665C16.1, H2AZP5, MLXIPL, HAS2, AC073264.6, KRT18P44, CTD-2593A12.4, MIDEAS, METAP1, TBC1D4, BNIP3P9, RPL7AP60, NPAT, NEIL2, PPP1R14BP2, CDC42SE2, RP11-91I11.1, EAF1, RPL23
